Organism: Drosophila melanogaster
Source: FlyEnrichr library GO Biological Process 2018
Set type: genes annotated to a Gene Ontology biological process

Genes (19):
Snap25, Miro, Git, stnA, Blos1, Rop, htt, Cdk5, AP-2alpha, lap, stnB, nonC, Syngr, Fmr1, unc-104, sesB, Khc, DCTN1-p150, shi

Gene list: synaptic vesicle transport (GO:0048489)
